ATP:3'-cytidine-cytidine-tRNA adenylyltransferase activity
Saccharomyces cerevisiae S288C, Gene Ontology annotations

Catalysis of the reaction: a tRNA with a 3' CC end + ATP = a tRNA with a 3' CCA end + diphosphate.

Identifier: GO:0052929
Synonyms: ATP:3'-CC-tRNA adenylyltransferase activity
Parent terms: is a adenylyltransferase activity; is a catalytic activity, acting on a tRNA
Aspect: molecular function
Evidence codes: IBA biological aspect of ancestor; IDA direct assay

Genes annotated directly (1):
- CCA1 (tRNA adenylyltransferase): enables, IDA PMID:23872483; IBA
